RILPL2
Homo sapiens, Harmonizome dataset Pathway Commons Protein-Protein Interactions

Rab interacting lysosomal protein-like 2. This gene encodes a protein that contains a rab-interacting lysosomal protein-like domain. This protein may be involved in regulating lysosome morphology. This protein may also be a target for the Hepatitis C virus and assist in viral replication. Alternate splicing results in multiple transcript variants. [provided by RefSeq, Jan 2015] (NCBI Entrez Gene Database, 196383)

Link: http://www.ncbi.nlm.nih.gov/gene/196383
Set type: interacting protein
Association: protein-protein associations from low-throughput or high-throughput protein-protein interaction data
Measurement: association by data aggregation

Genes (4):
CAND1, TUBB3, HEXD, TUBB4A
